muc7
Homo sapiens, Harmonizome dataset GeneRIF Biological Term Annotations

mucin 7, secreted. This gene encodes a small salivary mucin, which is thought to play a role in facilitating the clearance of bacteria in the oral cavity and to aid in mastication, speech, and swallowing. The central domain of this glycoprotein contains tandem repeats, each composed of 23 amino acids. This antimicrobial protein has antibacterial and antifungal activity. The most common allele contains 6 repeats, and some alleles may be associated with susceptibility to asthma. Alternatively spliced transcript variants with different 5' UTR, but encoding the same protein, have been found for this gene. [provided by RefSeq, Oct 2014] (NCBI Entrez Gene Database, 4589)

Set type: biological term
Association: gene-biological term associations from literature-supported statements describing functions of genes
Measurement: association by literature curation

Genes (2):
- MUC7 (mucin 7, secreted)
- MUC5B (mucin 5B, oligomeric mucus/gel-forming)
